molybdopterin synthase activity
Dictyostelium discoideum, Gene Ontology annotations

Catalysis of the conversion of precursor Z to molybdopterin, the final step in molybdopterin biosynthesis.

Identifier: GO:0030366
Parent terms: is a sulfurtransferase activity
Aspect: molecular function
Evidence codes: IEA electronic annotation; ISS sequence or structural similarity

Genes annotated directly (2):
- mocs2l (molybdenum cofactor synthesis protein 2 large subunit): contributes to, ISS | enables, IEA
- mocs2s (molybdenum cofactor synthesis protein 2 small subunit): contributes to, ISS | enables, IEA
